# AT2G40260 binding targets (part 1 of 2)

Organism: Arabidopsis thaliana
Source: Plant Cistrome DAP-seq (O'Malley et al. 2016)
Assay: DAP-seq on PCR-amplified, unmethylated leaf genomic DNA
Peaks: 16482
Target rule: peak summit from 1,000 bp upstream to 200 bp downstream of the gene start

Genes with a peak near their start (4993):
AT2G16050, MAKR2, AT5G40460, AT3G47543, AT3G49307, AT3G46930, AGG2, AT1G77855, AT5G46020, GTR1, AT1G08845, KAN3, AT3G07170, UCNL, CRF8, DREB2B, AT1G35365, ATG12A, AT1G73890, AT3G02065, AT2G42420, AT5G44582, AT5G20130, AT5G02860, SRO4,
AT5G54660, CRK10, APG2, AT1G64590, AT5G07380, AT1G01800, AT1G78800, Cand2, AT2G03913, AT2G15340, TRM25, AT5G62650, ATCSLA09, AT4G39530, PKS1, AT5G44500, AT1G19900, AT4G19630, AT5G11620, AT5G41020, AT1G69510, AT5G38090, AT3G07710, BBX29, EMB2247,
HB-3, AT3G01890, AT5G18490, AT5G63710, AT1G14330, SE, XERICO, AT4G03811, AT3G48390, AT3G46800, BRL2, AT1G27020, CSDP1, G3Pp3, AT5G63940, AT2G21160, KNAT3, SIZ1, AT5G10740, MIR399c, AT2G30430, AT3G04640, AT4G25315, AT3G60290, AT1G63140,
AT2G38740, AT2G38420, MAP65-5, AT5G36960, AT5G51730, AT5G54830, AT1G09390, TOPP1, AT3G18460, PHYB, AT4G22610, AT3G06962, AT5G25230, Haspin, RIC10, MYB99, AT3G53630, AT3G52535, AT1G63570, RAD23A, AT1G05020, AT1G61460, PIP5K9, PP2-A2, AT4G19570,
AT5G60260, MYB80, AT2G29770, PAP14, RR10, ACX4, AT4G19006, TINY2, AT5G42720, AT4G03113, AT5G67390, CYP77A6, PROPEP3, AT4G14165, WRKY39, AOC4, AT2G05410, AT2G28710, TRX3, NPGR1, LPR2, CM1, AT1G49245, AT2G41380, AT5G50760,
NAC075, DUT1, AT3G55960, SKS6, AT1G67365, EMB3011, VPS34, AT1G22460, AT2G35910, AT5G08075, AT3G25290, WRKY22, AT5G17140, CUTA, AT5G64460, RTFL8, ADC2, UBP6, AT5G46650, AT2G25790, AT2G39855, ACA11, AT4G21705, UTR5, AT3G50320,
AT2G40290, GDPD3, HHP1, ARF1A1C, AT5G66535, AT3G27180, AT3G17712, HSP93-III, HMGB4, AT2G07362, AT5G41500, AT5G51830, AT1G15885, SCE1, AT2G21920, AT2G40500, AT1G64430, AT1G35410, ZIP8, AT3G05936, AT4G28290, AT5G62730, AT5G41390, AT5G20600, AT3G50570,
AT4G27580, CUE1, RPT2b, YSL7, AT2G41342, SIK1, AT2G35850, UBP4, AT4G30740, AT5G64490, AT4G32030, ABCB29, AT3G25930, AT4G23390, CPK14, FMO GS-OX2, AT3G11500, AT1G23610, AT5G40960, AT1G54610, PTR5, ESK1, SULTR3;2, AT3G59890, CLS,
AT3G53170, AT1G54540, SPL12, ERF71, AT3G56050, AT4G18282, AT1G11145, AT3G53680, AT4G13970, AT1G19470, CSP41A, AT5G50990, AIR12, PDLP4, AT5G43175, AT1G17860, AT5G05070, AT5G15000, AT5G18340, UBP8, AT1G26710, MAKR6, AT3G55060, DGK4, AT2G44430,
SRC2, ATGA2OX3, AT1G06515, RGE1, LARP6c, AT3G60680, AT2G25305, MSH6, PRPL11, GATA29, AT4G37290, LBD7, AT2G22060, AT1G11380, AT2G13290, AT1G79300, AT2G35658, AT2G22620, AT1G05930, AT4G14385, AT5G37220, AT5G52550, AT2G28680, AT2G28140, pBRP2,
AT2G24950, AT5G58595, AT3G26040, CAX4, AT1G62050, MYB73, AT1G11112, APC2, AGP17, EXPA8, AT5G67000, AT4G19200, PLDEPSILON, AT5G13230, TSB1, EMB2775, AT1G32670, SD1-29, AT5G45220, AT1G76280, AT2G44578, IPS1, AT1G33830, CYCB2;1, PUM3,
SRS5, PLDALPHA2, AT1G28030, MEF19, eIF4E3, AT5G15080, SAUR20, AT1G65870, MIR157c, AT1G67792, AT2G30530, AT3G20610, AT5G49470, AT4G22750, ERD10, AT4G00695, RLP6, CYCD3;2, AT3G24710, cICDH, AT5G28720, AT5G25000, AT5G45840, AT4G24060, CYP71A22,
MUR3, AT1G30760, AT2G35859, AT2G14800, AT4G36032, AT1G26130, AT1G06260, AT5G26720, XIK, SRP3, AT1G67760, AT4G18310, AT5G56310, AT1G21835, UXS1, AT5G39890, RALFL12, AT1G33710, AT2G44060, LPA2, AT5G64816, ABCG1, PNC2, AT1G09440, AT1G67670,
CIPK19, AT2G13542, SUMM2, bZIP52, AT4G13170, AT1G09040, AT1G67880, AT1G16870, NIP1;2, AT5G61040, AT5G24260, AT4G31480, AT5G34780, AT1G34160, AT4G05170, AT5G21090, PUB4, AT5G11410, AT5G43100, AT2G29810, DEG1, AT1G07750, AT2G23142, AT1G65483, AT5G09711,
AT3G25210, ATG8H, AT4G02880, AT1G28590, CCR1, AT1G13920, AT1G33900, AT3G14470, AT5G39940, AT3G12100, AT4G12590, AT1G78850, LCV2, LCR12, AT5G37667, NIT1, CHAL, HCF107, CRLK1, CaS, CYP96A14P, AT4G39930, CPSF100, AT3G62190, AT5G56120,
AT4G35589, AT1G61165, ELF4, RKF2, SRG3, AT5G42740, AT3G55570, AT5G55570, ADPG1, TIFY7, AT5G62760, AT4G29640, AT5G45350, BPM2, AT4G00170, AT2G42480, AT3G44210, AT3G26990, AT2G18890, AT3G08990, HB4, AT1G11370, WAVE2, CPK27, AT3G58130,
AT2G21580, GILP, AT2G32350, AT2G27270, AT3G52550, AT3G58720, AT3G47010, AT2G39500, AT1G22403, AT1G70570, AT4G39970, AT2G26030, AT4G10520, AT3G29270, AT3G15080, DCP1, AT4G37220, AT5G11870, GSTU1, AT1G06645, WNK2, AT3G08910, AT1G28180, LBD35, AT5G41030,
AT2G37890, AT1G32710, STY2, AT5G26740, RIC6, RL1, AT1G02810, AT5G62623, AT1G50020, TH9, AMT2, AT3G59910, AT5G60963, AT2G16980, CAS1, AT4G08210, ABCG6, CER9, AT4G24590, ATLP-1, RLP55, AIRP2, WRKY9, PSK4, AT2G28755,
AT5G46230, AT3G18300, AT3G14920, AT1G45170, CLA1, AT5G53205, SKU5, AT1G49990, SMC3, AT5G26731, SAG21, FAB1B, PEX14, AT3G48060, MTPB1, TPP, AT2G37050, AT3G01705, AT2G37930, HKT1, AT2G30820, AT2G08986, AT1G17780, AT1G69680, AT4G18870,
AT3G09570, ACOS5, PDLP3, AT1G26350, HAT14, AT3G62580, AT1G80850, AAP8, STP2, AT2G17670, AT4G36635, AT5G47900, AT5G07090, AT1G05960, AT5G63120, AT5G22390, AT2G07200, AT2G14830, SDG14, AT1G37162, AT5G08090, AT2G09795, AT4G22517, NSP3, AT1G51720,
AT1G27580, AIG2L, AT5G11412, AT1G66850, GLL22, CIPK23, AT2G41470, PTEN1, CIPK22, AOC1, AT4G26620, AT5G51880, AT5G49430, GER3, GSNAP, CXIP1, AT5G13920, BGLU28, AT3G47800, NAS4, MIR169g, ATCHX8, AT2G20950, BG_PPAP, AT5G61570,
SNRK2.3, AT1G10820, AT5G06060, AT3G54310, AT5G39430, AT1G01230, AT4G23820, AT4G17350, AT3G44820, LNG2, TOM3, RGF2, AT1G21830, AT2G24550, CSLC12, RLP53, AT5G06400, GSK1, AT1G78720, CNGC18, ZIGA4, AT2G42485, AT5G43180, MSL5, AT5G32450,
AT1G05577, AT5G43570, MIR860, AT1G51400, AT1G34490, AT1G22410, AT5G50070, AT3G28980, AT3G61198, AT4G22050, PRL, AT1G57570, AT4G33060, AT4G14819, PAP16, NUDT21, AGL56, AT5G41401, AT3G54120, AT2G23650, AT5G37690, CYP716A1, TRB3, AT5G47000, AT3G13680,
ARFA1D, PnsB1, AT1G72190, AT1G04850, AT4G10540, AT4G25320, AT2G27402, AT4G14276, AT3G45700, CPL2, AT4G02555, AT5G46610, AT5G58820, AT3G01329, AT5G34882, AT4G01023, LOS2, IDL4, NAC088, AT4G08670, AT1G20690, AT1G12450, AT1G14960, AT5G40400, AT1G73450,
AT3G52748, AT1G52330, E1 ALPHA, AT5G03545, AT3G47160, HSI2, WRKY68, AT2G16200, AT3G44006, THO2, HSA32, AT3G06335, AT3G05500, AT5G40790, AT3G01720, AT4G12290, AT5G55580, AT5G01542, AT2G44210, IDA, AT3G60480, SAR1, AT5G04610, AT3G17640, AT4G16630,
AT4G00520, AT4G18335, ARFB1B, AT1G08310, AT5G46040, AT3G46760, AT5G64270, LCR75, AT3G21390, AT3G03240, LQY1, ZIF1, AT5G04910, SCRL27, AT5G64343, GolS3, PER4, BRG1, AT2G46060, AT1G61430, AT4G25885, AT3G45210, XGD1, AT2G35765, J11,
TDP1, AT5G23640, AT3G59840, AT3G10195, AT3G44430, ABCG3, AT1G23510, AT3G08820, THFS, PPCK2, AT1G57906, WAKL1, AT3G58410, AT5G48575, HB-7, AT4G04972, DREB26, DL3, SAL2, SEU, AT1G03022, AT3G48640, AT5G10190, AT4G15630, AT2G04020,
AT1G49380, AT4G10010, AT5G64160, AT5G66560, ALY4, AT1G51610, AT1G73530, PSB28, AT4G32342, ELC-Like, AT5G53486, AT3G24715, PLC5, GXM3, LCR25, AT3G29760, AT4G08035, AT1G16825, AT5G03795, AT2G30450, TBL2, AT3G53360, AT5G26670, VLN2, PPa3,
CAM7, AT3G60647, AT4G11670, AT2G37420, ATG13, AT2G26120, CCB1, AT2G39530, AT3G27090, TBL7, CYP96A8, MYB69, AT1G20800, RANBP1, CTEXP, DHS1, AT4G27720, BSK5, AT3G04040, AT2G16040, AT3G24330, AT1G64540, AT1G50110, AT3G58900, AT5G03668,
VSR3, LCR83, AT5G02950, AT3G12830, LBD10, PPX1, AT3G55760, AT5G33300, SRS2, AT3G08030, AT1G23720, AGP13, AT3G22290, AT2G18150, AT1G12300, AT3G62940, AT4G13030, CSD2, emb1417, BES1, AT1G01170, AT4G27840, AT5G44150, AT2G22030, AT3G56180,
AT1G15150, AT5G02070, CNBT1, AT3G14855, AT1G30845, AT1G34320, AT1G77765, AT1G45180, AT3G56140, AT5G23180, AT1G65490, GSTL2, ALE1, AT3G52760, AT1G32360, PSRP5, RS41, ACD5, AT1G61670, AT1G47340, eEF-1Bb1, AT1G54420, KNAT1, AT5G41660, AT5G37750,
AT5G08415, WES1, CYP97B3, UGT84B1, PAE2, LCR58, CDC20.3, AT5G60090, AGP22, AT2G20050, AT3G26960, ALMT9, AT5G45650, AT4G16695, AT4G16100, AT1G19715, AT1G53790, AT2G23148, LCR17, AT3G20900, AT2G42370, NAC003, AT5G39600, AT4G30640, APC11,
AT3G49840, PEPC1, AT4G35410, AT2G03180, AT1G09660, PLP6, AT3G18215, AT3G32052, AT1G80940, ERCC1, AT2G17660, AT2G24290, AT4G22560, AT5G43950, AT4G26005, AT3G20530, BAM1, AT5G65840, AT5G50780, AT1G06923, AT2G36355, AT3G02880, AT4G27380, AT1G62350, HAT22,
AT3G25011, AT2G18670, AT1G30090, AT4G33660, AT1G10020, AT5G55010, AT1G69340, AT3G55910, AT2G06500, AT5G38212, TPLATE, AHP3, ATS2, AT5G52930, LOG8, ASHH3, AT5G58330, PAP21, PPD1, AT1G47610, PP2-B8, NodGS, TPD1, AT5G26010, TAFII15,
AT1G56400, AT3G52960, AT3G52990, AT1G17940, AT4G26730, AT5G56790, AT4G18250, UCL1, AT3G32960, AT5G41110, AT1G15240, AT5G64670, AT5G55060, SCPL19, PEN3, IQD28, LHCA1, AT2G27720, AT2G38090, AT1G60360, VAMP727, MIR395b, AT1G06480, ZAT6, AT2G37020,
AT2G44290, AT5G10320, AT3G01710, AT5G05190, AT1G48230, AT3G53770, AT1G26320, AT3G06330, AT1G08160, AT1G03640, TUA2, FOP1, LCR37, AT5G44970, AT4G14272, AT5G35690, AT5G40720, TBL16, LPPepsilon1, AT4G16180, AT1G49750, AT3G50160, MAP1A, DNF, ROPGEF9,
GLYR1, AT5G26990, AT5G47310, PPC2, AT1G27008, AT2G13126, AT5G54165, AT1G55840, AT1G15015, AT3G22350, COX15, MUB2, AT1G59630, AT4G00590, AT3G03990, TAF4B, AT1G24068, AT2G34590, AT1G14780, MIR2111a, AT2G19160, DMR6, AT5G61310, AT2G33815, AT5G59850,
AT4G39925, AT1G48390, WRKY30, CPK13, NAS1, AT2G17975, AT2G17785, BGAL10, AT2G05765, AT4G33960, AT4G35080, SCPL34, AT3G49796, AGL96, AT2G46050, AT1G78020, AT2G32760, EXPA18, AT1G52790, AT1G48650, AT5G67610, AT2G42885, AT5G24760, FBH4, PRA7,
AT1G20640, AT2G15020, COPT6, AT3G24260, FBA8, AT1G76230, NIP3;1, AT1G26580, AT1G69840, SDG11, MAPKKK21, AT1G53930, AT3G22570, AT5G39030, AT3G27550, ROPGEF2, AT3G62180, AT2G41190, AT5G05365, AT1G65190, FTRA2, AT5G45275, DAR3, AT3G17230, AT2G14000,
SRO3, AT1G67650, FH8, AT3G60110, AT2G25610, ALDH5F1, NTRB, AT2G18240, SRF2, ZAT7, DEG15, AT3G07310, PLDP2, AT4G18950, CHR40, AT5G08050, AT3G55795, ABCI11, WRKY31, AT5G61400, AT1G76830, AT3G05975, AT2G33640, AT5G44286, AT3G30460,
AT2G19572, AT1G11765, AT1G29600, ATCHX7, CRCK2, AT1G66780, AT5G47190, NAC13, TRM26, AT5G57655, CalS7, AT3G17261, NRT1.5, AT2G11852, AT2G27830, VDAC2, AT2G40081, AT5G49800, CPK22, AT3G16800, AT3G50373, AT5G51560, AT3G29050, AT1G78310, AT1G09665,
AT3G10040, AGL105, CK1, AT5G15050, NPR4, AT2G32140, AT5G55565, AT3G11505, MAPKKK14, SDN2, AT5G10730, AT3G04650, AT1G58602, AT5G49320, AT3G04250, AT5G53750, GATA5, AT1G74940, AT5G14730, AT5G52355, ARPC1A, MYB41, AT4G15660, TAG1, AT3G45330,
HST, AT5G40810, AT2G29060, AT5G39865, AT4G36560, KDTA, AT5G40910, DAZ2, AT5G46871, GH3.17, AT4G35030, WUS, AT4G14500, AT4G03590, IDN2, ROP2, AT5G40180, AT5G44973, AT5G56190, SYTB, AT5G55620, AT5G37473, EXO70C1, AT3G30840, AT4G12820,
AT5G44530, AT1G54380, AT5G19110, AT1G72700, IMS2, AT3G09950, CYP78A10, AT3G09035, AT3G56220, ALA3, AT2G21250, ATSUV3, WRKY42, OPS, AT1G56720, AT3G18720, APS3, AT3G52920, AT1G22960, AT4G01895, MIR395e, SPS1F, AT3G45638, AT3G21710, ACA2,
AT1G06760, AT3G53650, PATL2, AT1G02380, DHNAT1, AMS, AT1G23724, AT5G43830, AT1G33020, SAG18, ABCB22, AT4G00390, AT5G12040, AT2G04045, AT4G02550, AT2G18735, RABE1e, AT5G10350, ADF3, CUL3B, AT1G10586, DEG12, AT2G35090, AT3G52905, AT1G26460,
AT1G26640, UGT85A4, AT4G37860, AT5G03445, IQD13, SMT1, AT3G27140, ACT11, AT3G01331, AT1G27090, AT3G13404, AT3G25573, AT4G11990, CP1, DiT1, AT2G11891, AT4G22666, AT3G01010, AT1G50140, AT2G16730, ARPC1B, AT5G24593, AT4G10265, MIR778, GRF6,
AT2G01790, AT5G54790, SLP1, EMB2799, AT5G44569, WIH3, AT5G18250, AT1G69610, HVA22G, MBF1A, AT2G23020, AT3G56570, ALDH10A9, RHA1A, RER1, AT2G30600, CSY5, AT3G13686, AT5G16430, AT2G38480, AT1G73480, AT1G80400, AT2G42550, AT2G01820, LHT7,
ABO1, BAS1, BRS1, AT3G27870, AT1G23110, AT3G45540, PIN4, AT5G48460, AT1G66475, AT3G59830, AT1G60783, RHS19, AT3G18620, AT2G44230, iqd21, AT1G35340, AT1G36095, CALS5, U3D, AT1G07300, AT5G67455, AT5G17200, AT2G28240, AT3G29791, SHT,
YSL1, CNGC19, AT5G40830, AT3G28810, AT3G16880, AT5G04238, RHS12, AT2G39260, DMP7, AT3G49820, AT4G21500, AT3G15200, AT4G29680, AT5G62970, AT3G53342, AT3G32904, AT3G27640, GSL10, FBA6, PUB45, AT5G62770, TET7, RGF7, AT3G16555, PRXCB,
AT2G20605, AT5G20500, SDG2, AT3G02832, AT3G01572, AT1G26450, RIPK, FIO1, AT4G16380, AT1G02830, AT3G56730, AT1G32090, AT5G44495, AT4G30240, AT1G78990, AT1G75210, AT4G25585, OGG1, AT5G16470, AT3G26930, AT1G69330, TDF1, AT1G49230, GolS5, AT4G21215,
AT1G16860, FMO GS-OX5, AT5G37960, PRA1.A1, HEB1, AT4G29310, MMD1, AT4G10080, GRP20, PP2CG1, AT4G10370, XYLT, PUB38, AT2G04235, AT1G03106, UMAMIT31, GPX1, AT1G69890, AT5G41320, AT1G64530, AT3G59800, OSB3, AT3G20362, CNX2, TT2,
AT3G24929, AT1G22330, ROT3, AT5G37540, AT1G24430, AT2G23070, AT4G29930, DHS, AT5G66890, AT3G28620, AT1G20380, AT5G03370, bHLH115, LD, AT5G57010, AT1G26916, AT1G62010, PDIL5-1, AT4G22660, AT2G39650, AT4G13992, AT3G27630, AT2G23300, SK19, AT2G05260,
AT4G15700, CYP86A2, AT1G34070, AT3G09550, Cand3, AT2G35480, AT4G01290, AT3G01580, TT1, CCH, AT3G21620, AT1G03020, AT5G65660, AT1G61420, AT1G12451, AT1G74440, BPM4, GLB3, AT1G22010, AT4G33770, AT5G25260, RPB5E, AT3G59160, AT1G79130, AT5G03980,
AT5G56890, AT1G76270, AT1G62935, AT3G07250, WNK3, AT1G64850, TAS1A, SZF1, FLA15, AT2G17630, AT5G11600, AAE2, AT1G51970, AT3G25610, MIR2111b, PFT1, AT5G41614, AT3G12170, AT5G53930, AT4G40020, AT3G05050, AT4G29360, AT3G44220, AT4G08028, AT5G39471,
AT5G53500, GH9A1, AT2G29360, TSB2, AT5G47490, CYP79C1, GB2, AT2G15360, PNG1, IWS1, GSL12, PUB23, GER2, AT3G25940, AT5G48790, AT1G48170, AT5G40050, RAN2, AT1G76670, AT1G05140, BG3, AVA-P4, AT4G31130, AT5G40270, emb1997,
MYB118, AT1G01115, AT4G22785, LOX3, ECT10, AT2G47790, AT2G47360, IYO, MEE39, LBA1, TOPII, GEX1, GID1A, FEI1, GRF11, ROXY2, CB5-A, AT5G41780, AT5G16990, AT1G55230, BOP1, AT5G12360, LOX1, XTH10, TAAC,
AT5G41380, YSL2, UBQ3, MYB87, TRM21, PHB5, RABA4D, RALFL9, PFA-DSP4, AT5G05330, AT3G17740, AT1G15060, ATPC1, AVP1, AT1G52190, AT2G45720, AT5G02890, TOZ, AT4G24530, AT5G07410, AT4G09587, AT1G32280, AT3G01520, AT4G04190, NdhM,
AT1G61920, AT3G55080, RAD52-2, EMB2773, AT4G39190, AT2G15830, CSLD6, AT3G44580, AT3G27610, AT3G28170, AT4G37170, AT1G12540, AT3G13224, AT2G42690, AT4G15990, EMB3006, AGD7, AT5G43450, VAB1, LAC10, PMI15, AT5G53048, AT2G33320, AT3G15870, AT2G29590,
AT4G17990, FLP1, AT5G02435, HMA2, MPK4, AT1G75670, AT3G01240, BETA-UP, MEI1, AT3G49100, AT5G44520, AT4G18330, AT4G10270, AT3G08920, AT1G78410, AT1G74140, CYP76C7, AT5G28000, AT4G20840, AT5G19440, TGA1, AT4G18580, AT1G45000, CYP94B1, AT1G21010,
AT2G34540, AT2G29220, KAC2, AT3G07620, AT1G33840, SHR, TERT, E2F3, MYB31, AT2G01510, MCD1, AT3G03400, AT4G10603, MIR781a, AT5G59350, AT5G62890, AT2G35310, CYCP4;2, UGP1, RTFL15, AT3G15930, AT5G56920, AT5G38396, AT3G46360, AT4G05590,
SKS2, AT2G14115, AT3G01730, AT2G14760, AT4G01350, AT1G43680, AT1G01180, BT5, NEK2, AT3G29375, AT4G26488, AT2G17760, AT2G41231, AT3G62890, ACD11, AT4G12530, RBL7, AT5G02811, AT3G05741, AT3G28190, AT3G58110, AT1G22470, AT4G02871, AT1G65920, AT4G14490,
AT5G09270, RGF1, PK1, AT2G14255, AT5G22700, AT2G33855, CLPR4, AT1G51090, MIR166d, AT2G05752, RGP4, AT2G32870, RPA2, AT5G64710, AT5G40348, AT1G62880, SAM1, AT4G30990, BBX12, AT3G07025, AT1G66720, AT4G24880, PLC2, RTM1, AT3G55672,
AT4G08260, AT4G39675, AT4G10450, LOX5, AT5G44705, SWEET2, AT4G30830, AT1G05520, TIC40, SLOMO, AT3G57120, OPT1, AT1G53025, UMAMIT23, AT4G00500, EIF2 BETA, AT1G72175, AT1G51130, AT1G51890, AT1G64370, SPL14, CHX25, PUB17, AT1G72350, AT1G24062,
CLPR1, AT4G13265, NIK1, AT1G09935, MIR824, AT1G31490, AT5G51670, AT4G26820, PERK7, AT2G33490, GAD, ACR11, G3Pp2, AT1G54860, AT4G19720, UBC23, AT1G78280, AT3G58210, AT2G47720, AT5G04000, SIC, AT5G53110, PPC3, CM3, AT1G60913,
AT4G29710, SGR5, AT4G33550, AT2G18110, AT4G31470, LEP, FIM5, AT4G13500, AT1G33340, AT5G16940, AT3G53640, AT3G03170, AT3G52120, AT3G05940, RLK1, AT1G79030, AT5G08420, AT2G26970, UMAMIT14, AT5G10780, ATSPS4F, AT4G02840, AT4G34320, EMB2754, RR23,
UK/UPRT1, VLN3, AT3G45660, AT3G61118, XTH33, RSL2, AT4G12010, AT1G12423, AT3G61947, AT4G05060, AT5G53420, AT3G60850, TBL23, AT1G23140, AT4G06744, AT1G66060, AT3G27200, AT1G42120, AT5G03380, HAM4, VSR2, GATA11, AT1G24320, PRS3, EXO70A3,
BME3, AT2G03700, VTI1B, AT1G78640, AT1G67540, LIP1, AT5G57650, AT5G39024, AT5G12880, HMA3, AT5G18220, ZIP9, MGT4, SUO, WRKY64, AT1G30890, AT1G61540, IDH2, AT3G55735, AT5G12400, AT5G56570, AT3G25570, AT4G38900, AT4G11570, AT1G60750,
AT2G28620, HUB1, AT1G21323, AT1G76840, AT4G08170, AT1G57690, AT3G26890, ROC1, MIR169m, AT5G40590, AT5G04500, AT5G18750, RABA6a, AT4G07990, DIC3, AT4G18520, AT3G41762, AT4G28030, AT4G25090, AT3G54580, AT3G03270, AT2G26695, RAC2, GLN1;4, UGT84B2,
AT1G25550, MPK2, GATA6, AT5G35195, sks11, LCBK1, AT1G49110, NAC048, MYB33, UMAMIT45, CHL, SAC51, AT5G09210, AT4G32440, AT4G22960, HSL1, AT2G47880, AT3G24230, ETP1, PAP15, TTL, IIL1, SVL4, AT1G72141, AT5G23170,
AT5G60980, AT5G01732, AT2G19650, RLP3, AT4G32190, NF-YC6, MSL6, AT5G40060, AT1G68920, AT1G20810, ELF3, AT4G02580, CRK21, RVE2, AT1G12660, TUA3, AT3G51730, AT5G36228, AT4G19190, RL3, SK41, UCH3, AT3G09540, EMB2744, RALFL2,
PHO1, AT1G14688, KOM, PRA1.A2, Hrd1A, AT1G53400, AT3G12180, PLR1, AT1G36920, SEC14, NF-YA7, CR88, ACL5, AT1G15130, WOX4, AT1G30515, AT4G04460, AT1G34360, AT2G24285, COQ3, AT1G54095, AT1G76520, AT5G46295, AT3G25572, CYP81F2,
AT5G16870, ECT8, GPX5, CA2, AT1G57670, AT3G21480, AT2G14378, AT5G27770, PPD6, BCA3, AT1G30680, AT4G34500, AT4G15053, AT2G43120, AGL82, AT1G53785, AT5G60964, AT3G57250, IRT1, AT1G61100, AT2G47530, AT5G55690, ATG18B, AT3G25910, SIP1,
AT2G41200, AT2G24700, AT2G31981, AT3G53850, AT3G14320, YSL3, AT2G22940, HEI10, NF-YC5, AT4G17250, AT4G02170, PER1, CYP705A3, AT4G28703, SHL1, LDL1, AT2G38410, AT1G49220, AT1G34060, AT3G15860, AT2G04395, RbcX1, AT5G49410, AT1G19410, AT5G14260,
AT1G67910, AT3G13225, AIP2, CPK25, AT3G52320, AT4G28340, AT2G29150, AT1G22190, ABCB9, AT2G35460, RPS11-BETA, AT3G01570, AT4G21310, ARF1, AT3G29040, AT3G01960, BSK7, THX, AT2G19440, CSR1, AT3G42130, AT1G50470, AT5G04380, BCAT7, MYB2,
AT5G10760, AT3G15070, AT1G32530, NOXY2, AT2G14110, AT5G42150, bHLH39, AT4G03130, AT2G33160, EMB2753, AT4G12405, AT1G03220, AT1G06210, AT1G64295, AT4G17975, AT1G06250, ARG1, AT5G51490, AT1G31460, RLP41, AT1G54890, KT5, AT4G27435, AT1G10400, AT4G10320,
AT2G22590, AT5G19340, AGL16, AT2G32750, AT1G23570, AT4G26240, RHA3B, AT1G12330, MCT1, GGP3, AT1G21340, AT4G30620, ATMDAR2, AT4G31110, scpl29, AT1G09160, AT2G43180, CLE11, MIR169l, AT4G17660, AT2G31090, AT1G27190, AT4G19410, AT2G43371, AT2G16860,
ATB BETA, CRK22, AT5G48657, TRM82, AT1G73400, AT3G06770, SHOT1, AT4G35270, EDD1, AT3G61962, AT4G27930, MOS11, AT1G61780, AT2G28440, AT1G05660, AT1G80440, AT3G56890, IBR5, RNS1, GA2OX4, AT1G43320, AT5G02550, OTP82, AT1G51480, AT1G23640,
AT5G05985, AT1G66173, TET11, AT3G28430, HSP17.6A, eIFiso4G1, AT5G44850, MEE66, AT3G20365, MIR395f, AT5G04020, AT2G33550, AT3G17030, AT1G50440, AT2G38240, AT3G05540, AT4G19160, FACT, AT2G25737, CBL2, GSTU11, AT4G02300, AT5G57710, AT5G55560, NAGS2,
AT1G79990, MYB115, FTSH8, PMD2, AT2G04925, GDCH, AT5G35695, AT5G37890, AT1G04945, AT2G39640, AT5G28960, CRT1b, GLU2, GATA10, AT3G26440, AT5G47700, AT4G10070, AT1G16760, QRT3, AT1G73066, AT3G58390, KOR2, AT2G20597, NRAMP2, AT5G61260,
AT1G57610, AT5G36100, PCN, AT3G14205, HDG10, AT3G05860, AT3G01930, AT4G38052, AT2G40008, COBL5, AAP2, TPR4, AT5G11750, AT5G10620, RLP54, AT4G30040, AT4G32120, AT2G18850, PPa2, AT2G19582, AT5G46090, AT5G50150, AT5G49215, AT3G47550, AT3G03210,
Pnsl5, PNM1, ELO1, AT4G14270, AT1G20820, RAS1, AT3G49080, TBP1, AT4G32950, PRS2, EXPA13, AT5G60390, AT3G05060, RR16, AT1G62060, AT3G06170, GDH2, AT3G28155, AT1G17790, AT1G10640, AT3G50390, AMR1, XTR6, AT3G03700, AT3G14390,
AT3G28820, PME31, ATG3, NUC-L2, TH7, ESP3, AT5G45640, AT4G37432, AT5G11250, RLK, AT3G45673, AT2G45380, AT1G19490, AT1G29520, AT4G39955, AT4G34550, AT1G34392, AT2G05400, SPIK, AT1G50954, AT1G14210, AT2G37900, emb2411, AT5G65380, AT4G16050,
AT2G40020, AT1G18660, HVT1, AT2G19730, AT1G19390, AT4G31880, FBA5, RCD1, AT1G25460, AT3G05950, MBD10, NGA3, AT1G55270, AT1G62420, ERF1, NAC076, LOH1, AT2G39490, AT3G29750, AT2G01422, AT1G57600, AT2G14290, RPA1A, PIP1A, MCM4,
BPS3, UGT84A2, ROPGEF3, AT2G33730, AT3G44830, PIP1;5, AT5G25240, AT2G43450, ADS1, AT1G63750, AT4G05631, STIPL1, AT2G13295, AT5G42610, NAC080, RHD4, HSFA8, AT5G40860, AT5G62370, AGP41, SPL7, AT1G13310, AT4G16060, AT5G53910, AT5G18320,
AT2G35470, ATKRS-1, AT3G27555, AT5G66530, AT4G15680, AT3G45243, AT5G63350, AT5G23910, AT3G18170, U4.2, LSM1B, NHX4, AT5G15120, AT2G31490, CYP735A2, AT5G25580, AT3G46680, PRR7, AT3G42770, AT2G29850, AT3G49070, SCAR4, AT4G11911, DGL1, SIRANBP,
AT3G53550, NAC004, ATSYTF, HCF109, NP2, ML5, AT3G61160, PGL2, LTP6, AT3G05610, AT5G10690, AT3G62907, PAP24, AT5G38314, AT5G08250, AT5G18610, AT1G27590, AT2G45610, AT5G22450, AT4G15242, PAP11, PAH1, TRA2, PFA-DSP2, PCNA2,
AT2G03505, E2F1, AT5G41470, AT4G14390, NDB2, NAC020, AT4G05220, AT5G38310, ACS8, AT3G16780, IP5PI, AT1G34640, DUR3, AT1G58265, CYP71A13, AT4G39360, TPS03, PC1, SBE2.1, AT1G78140, MGD2, AT1G26976, AT5G47920, AT1G06830, AT1G58280,
CYCA1;2, PHT1;6, AT3G25790, IAA16, AT1G49020, ENO1, AT2G25640, LACS4, AT1G02110, AT1G67238, AT1G12150, AT1G67270, AT5G20610, AT3G60800, AT1G73440, SQD1, AT2G30320, LACS9, AT4G25770, AT1G50100, CKX4, NF-YA9, TCP11, AT5G05570, KCS9,
AT1G12460, SAR1B, KCS12, MLP165, AT2G22460, NDPK1, PS2, AT5G57000, AT4G16190, AT4G02180, FD3, MAMI, RPS18C, AT3G23390, CHL-CPN10, AT4G32460, AT4G17580, LCR30, bZIP23, DMC1, AT1G62920, AT1G52325, AT1G32950, AT2G16016, AT1G34300,
AT4G36000, AT4G20040, AT1G46696, WR3, AT3G61930, DOF2, WRKY2, KAN2, AT5G63225, AT1G56300, PP2C74, ERD5, PES1, AT4G14746, MNP, AT5G27530, PLL3, AT5G03390, AT5G57730, AT5G22270, AT2G36792, SVL3, PI-4KBETA1, AT1G21770, AT4G14280,
AT5G48800, AT5G48740, AT3G26250, SOB5, AT5G60270, AT1G21370, FAP2, AT5G64820, AT4G13450, PP2-A4, AT4G08360, AT1G71060, CHR5, AT4G32700, AT5G25920, AT1G45248, AT4G33467, AT1G50000, AT4G04580, AT1G62250, AT2G03780, AT2G11010, AGL57, AT2G46455, IAA10,
AT1G19380, AT3G12385, CAT3, QS, DSEL, AT1G04540, RLF, BAT5, AT3G05858, CRK25, AT5G07315, ABO5, KEA4, AT1G50603, AT4G00870, SKL2, AT4G23915, AT4G24231, AT2G29830, GRF7, AT3G13780, AT2G28430, ALIS5, AT5G48690, AT5G03030,
AT1G34480, WRKY12, AT3G06150, AT2G46670, AT5G04730, AT1G12064, AT5G49210, AT5G45410, AT5G60000, AT1G27690, AT4G32090, AT5G61890, RTFL12, AT4G28160, VPS15, AT3G50090, AT3G01513, MIR160b, CXE17, AT4G15980, WVD2, AT5G41612, AT3G03070, AT5G02990, AT2G24380,
PBC1, SYP132, GLX2-5, BLH4, MC2, AT3G22800, AT5G66005, OFP15, AT5G60680, MYR1, AT1G10750, AOP1, PRA1.C, AT3G29000, AT1G17310, AT3G52070, AT3G02650, AT5G09570, MIR169f, AT1G03320, WRKY23, LOJ, XTH16, AT2G15695, AT2G43235,
CAM5, AT2G40004, AT5G14330, AT1G29830, AT1G12672, SIP1A, IRX3, ASIL1, AT2G21930, AT1G80530, ATHAL3B, LDOX, RID2, ARF17, B120, AT5G58370, MAP65-9, MHK, AT4G38370, AT1G57590, AT5G42500, AT3G13610, RPK1, AT3G06210, WNK1,
AT1G67870, AT1G51230, SCPL43, KUP9, CYP705A12, AT1G80630, PANK2, ELF6, AT1G15790, AT5G48360, AT4G04957, NRT1.8, AT3G60540, AT3G30235, YLMG2, SNI1, AT2G29600, AT4G11120, AT1G72170, SS2, AT3G18291, SCRL10, U2AF35B, AT3G06760, EMB2765,
AT1G33910, AT1G26650, PSBQ-2, AT2G39870, AT1G72600, ATM1, VCL1, RAD50, AT4G11100, AT1G55690, AT1G19376, AT1G65830, SRF1, AT1G22570, AT5G47306, AT5G64790, UGE5, MCC1, AT3G09505, AT2G35080, HSD6, PUM25, AT4G18450, AT5G10980, AT3G25795,
AT1G30550, AT5G64735, AT1G43260, MPK3, AT5G66600, AT4G07515, AT5G53045, AT1G31000, AT1G53610, ABCG23, NAC025, WRKY57, ACT4, AT1G15140, BT3, AT4G32350, AT5G20060, AT4G04180, AT3G61790, PDIL5-3, EDF3, AT4G08410, RBOH F, AT1G49960, AT4G16030,
AT1G67600, AT4G12500, AT3G50925, AT1G30700, ING1, AT1G28000, ATSTE24, AT3G13403, TBL26, AT4G03000, AT2G03500, AIR1, AT5G52420, AT1G31870, AT4G17483, AT2G05540, AT1G67470, AT2G16592, FRS12, HTA10, AT5G18910, AT1G20540, TRM6, AT1G11850, AT3G01345,
AT3G61410, IPT5, AT3G19850, ACS7, AT1G49460, AT5G38155, AT2G22145, LHCA4, EMB2786, AT5G48640, AT5G59330, AT2G36632, MTM2, AT5G60010, AT5G50100, AT2G18370, AT2G40925, FLA8, AT5G51680, AT2G11271, AT1G05950, AT2G25510, AT2G20723, HOL2, AT5G66817

Family: G2like
Product: Homeodomain-like superfamily protein
GEO sample: GSM1925297
